Organism: Homo sapiens
Source: Enrichr library Rummagene signatures
Set type: gene sets mined from supplementary tables of open-access papers
Resource: https://rummagene.com/

Labelled up (1845):
KRT85 PIGA ZC3H3 CDK9 IDO1 SYVN1 BCL10 TUBD1 TNPO2 PCF11 IFIT3 GRHL3 ZRSR2P1 SIK3 ITPR2 STING1 BCL2 H2BC5 H3C13 CATSPERB CTNNBL1 MAX AKAP17BP SLC25A41 CHMP2B
SH3GLB1 GPD2 SP140 GPHB5 SLC5A11 LRRN2 ZNF467 ASPRV1 NCS1 ALPI PSEN2 NSFL1C TRAF6 SAMD9L H3C14 IFNA8 ACP5 GBP1 PMAIP1 LIFR E2F3 PDE4A TCF7L2 RUNX3 TMEM128
ANKDD1A BTN2A2 IER5 GAL SNRPB2 PSG6 ABHD13 BMPR1A NRSN2 PDCD2L QPCT SRP19 RAB5IF ROCK2 COL27A1 GCNT1 ATP10A TMEM175 CCL4 PYGM TMEM109 CCL3L1 TRIB1 WDFY3 TNFSF15
CXCL2 UHRF1 HTR1B FAM133A SLC17A4 SZT2 TUBG1 RLIM PTP4A1 CAMKK1 CHCHD5 PLEKHM1 VANGL1 FA2H IFNA2 CPNE6 NEFH PADI1 NFKBID IBTK SHFL ZNF107 LGALSL KRTAP10-2 TASOR2
ZNF346 SPTLC1 GRB10 CYLD RHBDF2 A2M HERC4 DENND3 ARRDC4 EIF2AK3 MED17 WFDC3 CLIC3 SRRT STARD4 VARS1 S1PR3 ADAMTSL1 VIPR2 EBI3 PAPLN FOXD1 KCNQ4 YRDC FAM13A
MYL12B CCNJ TNFRSF10B FZD4 FBN2 TNFRSF25 SUSD3 GNG5B RND3 NPHS2 ASB6 PCDHB13 HAAO NPC1L1 FBXL18 CXCL10 LRATD2 FRMD5 SERTAD3 CCR1 EMX1 AK2 SPIN4 NDC80 IL1R2
ZCCHC10 CSTF3 VEGFC EXOC3L1 CACNA1I ACE2 TSNAX CSH2 RAD54B C2CD4B OR52K2 POLR1A SLC22A23 IL15RA PLEK2 CYP2C19 CAPRIN1 ITPRIP UPB1 BRF1 GPR17 HMX1 ZNF558 MICA MID1IP1
RORB SUZ12 PSG3 LRRC4B GML TMCC3 MIER3 RPL23 FYB1 ZFHX2 STC2 SMNDC1 BATF3 SPTBN1 LDLR GRIN2D HIC2 ASCC3 PSG9 CYP4F11 MAP3K5 PTPRE CYP2C9 IFITM3 METTL4
SGPP2 JPT1 NXPH4 BRD2 TIPARP CD276 PLEKHA4 FOXA2 MOBP FOXD4L1 RABAC1 WASHC4 RIN1 MUSK FABP5 GJD3 MGRN1 TPTEP2-CSNK1E TNFRSF10D SCGB3A2 H2AC4 CKS1B OPA3 CYB5R2 GPBAR1
LGALS9 FZD8 ZNF91 ARHGAP27 ZNF518B TNP2 SEMA4D KRTAP10-11 DDX19A DISP1 PDS5A TMEM167A SPDYA SP140L CASZ1 KRTAP10-1 LHFPL6 MED26 WDFY2 PHF8 HEG1 LAG3 NOM1 ZNF668 ATG7
GNAI3 UBE2O PDGFRL PPP1R3F CCDC88C PARP10 ZNF446 RFTN1 MIS12 ATXN7L1 EXOSC3 MMP17 IL1A RSL1D1 UBQLNL TMEM92 CCL3L3 SBK1 IL23A CALB2 TNFRSF10C ATP1B2 LILRA2 NIPA1 IRAK2
GJB2 HSPA5 TSPAN10 SLC39A8 ODR4 SCARB2 SFT2D1 SPATA2L POLR1B GBP3 ABCC3 CCL3 MAMSTR ZFP36L2 PNPT1 FGF2 CSHL1 RETNLB HNRNPK FUT4 METTL8 ABCB10 ZNF507 LYAR ZNF275
COPZ2 TMC7 CELF2 NFS1 VMA12 HAS3 STEAP4 ING5 CYP2C18 NCK2 ITSN2 PPP1R15B SLFN12L PLAA STIMATE COL8A2 SYMPK TOLLIP OR5H1 EREG FZR1 ORC4 LLPH BCAP29 ORM1
POU3F1 SLC34A3 STAM2 PER2 MYADM ZUP1 CD2AP PHLDA1 ASB10 ELOVL7 TIMP2 SET SPRR2D TNFAIP8 LBH TMEM51 PLA2G4C DAZAP1 FRS3 SOAT2 RASSF3 DUOX2 ZBTB43 SCAMP1 ZCCHC24
CMTM3 ZBTB32 MAPK1IP1L DEGS1 CKAP2 CACNA1C H1-2 SLX1A CEP104 SPRR3 ATXN2L IRS2 TSPAN9 PXN ABHD11 HIVEP1 TLNRD1 RNF43 MED13 LRATD1 KCTD12 CASKIN2 NFKBIA FAM89A TUBA8
TLR1 KIF1A NXNL1 STAG3 IGF2BP2 ATG4B DLGAP4 CENPN IL1RN RP2 TRIM47 FHIP2A INSL3 VPS33A RHOF KCNK9 CA14 TUT7 MRTO4 LY6D TSLP LAIR1 KREMEN2 DHTKD1 MAGT1
MST1R TOR1AIP2 ITGB8 TRIM25 ZNF561 TAOK3 CLTRN KCNQ3 LYSMD2 RPL3L SH3TC2 STK10 SERPINB13 FTMT KIR3DS1 ESF1 CPN2 IFITM1 RREB1 SPINK7 ZNF235 MIA3 LAIR2 XRCC3 KRTAP10-9
NIBAN2 ARL8A PRSS3P2 JPH2 S100Z FERMT1 IFI44L SEC61G CYB5B ASB2 ATG2A BCL7B IL18RAP CLDN11 SEMA3B PGF PAG1 FOSL2 HK2 GFOD1 RBX1 PANX1 CCDC149 MNT ZNF598
SLC25A22 SH2B2 PPFIBP1 USP33 IGFBPL1 TRAPPC14 UBQLN1 GOSR1 RFFL LCE3D CCDC87 STMN1 TMTC1 NCF1 TOR1AIP1 PRRX2 TIA1 MAP2 VAV2 YAF2 KRTAP10-10 KMO INF2 MAFB ETNK1
TAF1A IRS1 WWTR1 RGMA RINT1 ZNF208 CDK5R2 SRSF10 IFNA10 SLC8A1 SLAMF7 KLK14 BTN2A1 VTI1A RELL1 MOB3B GPR3 UGGT1 TGM2 LRRC4 ZNF426 SIGLEC14 TTI1 DCUN1D5 SOD3
LRRC39 SLC35F5 SSU72 ATF7 NKAIN4 LAMA4 HEXIM1 ASB4 COL4A6 PPM1K PYROXD1 ADCY7 CNOT4 GZF1 AVPI1 U2AF1L4 CREB1 BCL3 HSH2D MYH14 CNGB1 TDRD12 PIWIL4 SOX21 LPIN1
GPR37L1 ACOX2 VDR SSC5D CHI3L1 IFNA4 TSKU VPREB3 IFNA1 CCDC85B NDEL1 CCL4L2 P2RY6 MUC2 DPH3 RIPK1 YJU2 ZNF516 CCR10 NAPG RMI1 HINT3 MRPL44 DNAJB9 CLTB
KIR3DL1 TRIM14 NCF1C LGALS2 ZDHHC8 BLZF1 EGR4 RNF135 CYP21A2 EXOSC9 NSUN4 PURA OVOL1 ZNF646 MX2 UPK1A SPCS3 DNMT3A MTMR9 SHISA5 SNAI2 CACNG3 THSD1 ZMIZ2 TNFRSF4
TMX3 IGFBP1 PRSS36 NLRC3 DLG2 ZBTB47 GLIPR1 SNX18 SLC25A37 PABIR3 SPRYD4 TNFSF14 SEMA6B NCEH1 NINJ1 RHPN2P1 AQP1 COL1A1 TUBB6 NR1D1 PSG1 GLS IFNAR1 DRAP1 RNF39
KCNK7 PRRG1 SLC25A30 MUC1 LPAR1 OR5H2 BMP2 IFNA16 TRIM35 SYNPO2 DRD2 SETX CLDN4 APOBEC3G GNB4 DYNLL2 NEXN OR10A2 IL4R GJB6 MUC6 PLEKHA2 FKBP11 PLK2 IL13RA2
TATDN2 METTL22 CDK11B MYO19 TAPBPL ZNF557 ARMC8 UPP1 RNF38 LRP8 MNMIP1 SPINK4 CHEK2 TH CAMSAP2 PLOD2 ITPKC CDX1 DGKZ FBXL14 CITED2 IFI30 IFI27L2 NNAT SSX6P
NUFIP2 SH2D5 ANO3 DISC1 SSX4B FRMD4B LAMP2 ENPP1 FOXD4L5 CEACAM5 MYO1F IGF2 FBXO31 CTRC SPRR1A RAP2B CNKSR1 TRAFD1 MYL12A SLC2A14 ZNF562 SRGN KCNMB1 PPP1R12A RIGI
CTSC HDAC7 NUP50 POFUT1 MPHOSPH6 ANKFY1 FBXO11 COX17 SENP5 KRTAP10-5 PRSS3 TCAP PDLIM5 TMEM154 PPP3R1 TUFT1 SPRR1B SIDT1 CLK3 TMEM217 RGS20 AXL DUOXA2 PPP1R10 BHLHE23
RALGDS NOPCHAP1 TBX10 GH1 CLPS CAVIN3 COL14A1 PLK3 HESX1 PPCDC TMOD4 FASTKD3 AMN MDGA1 ST8SIA2 CHST2 SAV1 SPRR2F WHAMM PPARD ALOX15B PLAAT5 ADAMTS13 CARD10 FGD6
TTPAL FNDC3B RPS6KA5 TAC4 ARF4 IFNA7 SLC30A6 CCNK LCE1B RPP14 TMEM40 PPAT SPHK1 BANK1 TRIL LCE3C C1R DUSP12 GABPB1 PSG4 RAB31 AGMAT CCL28 CAMK2N2 SLAMF1
RAB32 MATN1 CPNE4 SORD CDC42EP2 IRGC MX1 LILRA6 HNF1A NR4A3 VEGFD CD79A TNFRSF10A SSB SSX2B BIRC8 MAP2K3 AHNAK CHAC1 OAS3 TTC7A PGLS LTO1 EEIG2 KLK10
HNRNPU MPIG6B LNPEP FBXW10 FRZB SLC25A32 BAIAP2L2 SRSF7 PLAU VEZF1 ANKK1 GSTM1 CYP2J2 BOLA3 RGL1 CDK12 RGS2 ADAMTS7 UBE2Q1 KIR2DL5B BLTP3A CCDC85C CHIA BNIP2 TRPM5
SERTAD1 SRRM3 ATAD3C ARHGAP25 ADAT2 GBP5 NOS2 ANGPTL4 VCPIP1 NLRP5 GPRC5C CSNK1E MYH7 UBE2D3 RNPC3 UNC5A BCL2L15 FCRLB NACC2 SLMAP ZPBP GGTA1 EGFLAM SAR1A TXLNG
RRAS2 TMEM86B KRTAP10-4 TAF4B CYP4F2 KIR2DL2 NFKBIZ BRSK2 ERAP1 DHX36 VWA5B2 DHX33 SOCS1 LAMP3 TIAM1 RAC2 TSPAN14 APBA3 ATXN1L SCNM1 TRIM46 MXD3 GPAT2 VPS36 SSX4
FAM241A CCL24 ARL5B TICAM1 DDA1 PKP2 UCN2 IZUMO4 CMTM1 SNAI1 IER5L MYH3 DCAF5 LGALS9B RELA TNXA LILRB5 NR3C1 SH2D4B CXCL9 TUBB3 PTGER4 SUMO1 PLCL1 IL36G
CLEC2D PPP1R18 UBE2J1 HSPB6 ENHO GABRE COL23A1 ISG20 ITPKA SP1 RSPO3 JAK2 KLHL33 ELMO2 BCAR1 PHF21A PRIM2 SSX9P MAU2 EDNRA APOLD1 SECTM1 ZCCHC8 DUSP8 IFNA17
LFNG RPTOR RANGAP1 BEST2 SPRR2B CEACAM1 YTHDF1 GATA3 BATF SPRR2E TENT5A TEP1 TMC8 MT1X RNF4 WDR90 SSX5 TMEM161B SLC16A3 ISG15 GPRIN2 OPRD1 FBLL1 PUS7 ZNF341
SPRED1 CEBPG PARD6B SH3BP2 KLF8 RAD9A KAZALD1 CHSY1 SNCG FGR H3C2 NLRP1 MPRIP IQSEC3 TSPAN2 ZC3HAV1 PNO1 MT2A NUDCD1 LMNB2 PELI1 SEH1L CGAS MAPK8IP2 OTOS
ATAD3B CXCR5 LCE3E CRIM1 MTF1 RND2 UTP3 PLAC8 ARID5A PEAK1 PAX7 RGS16 CHRNA5 MEF2A ALPP FAM177A1 LPAR6 MET SERPINB5 RBM33 SPOCD1 RDH11 ARMC5 CDK11A KIR2DL5A
NFIL3 ADAMTS14 KIR2DS1 LTB NRIP3 ZBTB7B FST PPP2R2B FOXN2 RAB22A PLEKHA7 ELF4 NAA15 CAPN5 AMOTL2 RSAD2 TLE1 H2BC13 PTGS2 SPOCK1 LATS2 ZCCHC2 OSBPL11 KAT2B ZMYND15
MDM2 CDC42BPB SLC67A2 EPC1 SLC6A9 TMEM164 ADAM8 IL17C RNF216 HPS1 ZNF618 TMEM54 MRPS18C PAOX PA2G4 CBLL1 NRG2 CYP4F12 IBA57 FRMD8P1 ID3 NPLOC4 SIKE1 TAGLN CSTF2T
NAMPT AGBL1 RAPH1 KRTAP10-3 AK3 ERGIC1 CORT KLF10 NOD2 LACTB2 KIR2DL1 KRTAP10-12 HPCA IL4I1 ADAMTSL4 OASL G0S2 SBNO2 LY6E RCOR1 ZNF493 SLC26A4 PRR13 GPN2 USP15
PLEKHG5 PIPOX SLC7A11 UBE2L5 ZC3H12C EMILIN1 ALPG SSX8P CCDC9 KRTAP10-8 LILRA3 CSNK1G2 OR5H15 OR10A5 FKBP14 SMPX AZI2 SSPN CYRIB XDH NCF1B UBOX5 IL6ST MT3 SREBF1
SLC2A3 ADM PARP4 AFG1L VAMP5 COBL ICOSLG SH3KBP1 LONRF3 DCTN6 CCL4L1 AIFM2 WIPF3 SRFBP1 RELT ACTL9 DENND2C TNFRSF12A TOR1B IL7 TFPI2 FCHSD1 PLA2G4D ARHGAP26 AOC3
EGLN3 PDLIM7 PRELID1 CEBPD DOK3 SCARF2 B3GALT6 GSTM5 TOR1A PAIP1 IFI44 SIRPG LAMB1 UFM1 TPMT PIM3 H2BC11 SPEN ANKRD2 TMEM171 ZNF770 SMG1 RBM11 APOBEC3D CLIP1
AKAP17A HMGA2 FAM120C MARVELD1 TRMT6 TET2 GALNT4 GBP2 UPF2 GPATCH4 BPTF NTNG2 SYNPO2L FEM1B SYNPO UBFD1 MMP25 LILRA4 PRR7 TRA2B CYP3A5 NKAPL BTC PRSS2 CEACAM7
AIDA CFAP410 RBM45 CBLN3 CH25H KIAA0513 HOXD9 CADM1 DCP1A MYOD1 XXYLT1 AQP6 OR52K1 GPR68 DEFB129 SLFN12 RABGEF1 GDF1 TAF1D CRABP2 H3C15 CCL20 SYNE3 ADAP1 FGFBP1
KIR2DL4 PLEKHG2 KIR3DP1 CPEB3 ABT1 NTRK3 IRF2BPL PIGL SIN3B OAS2 PDIA3 ANKRD12 NKD2 OR5H8 METAP2 GH2 GABRB2 RFT1 SRF TTF2 KDM6A EGR3 ZCCHC4 PUS3 TPK1
MESD MAP4 IFIT1B CDKN2D SLC16A1 CXCL1 TLR2 METRNL OSBPL3 SDSL RUNDC1 GABRG2 KDSR ORM2 JAK3 TFR2 NUP98 RPS2 POLR3C DISP2 TOGARAM2 SSX1 MRTFB CCDC57 NUP62
C2CD4C FEM1C RPS6KL1 CARD6 ACVRL1 PRKCE F3 LGALS9C KLK7 IL22RA1 GLIPR2 IFNA5 SMOX PRSS1 BCL9L TRIM6 SMCHD1 SLC44A1 RBBP6 TRANK1 LCE3B CREBBP IFNA6 SLCO4A1 CTTN
COL22A1 PRPF38A SUB1 POMP FKBP1C LATS1 MSI1 ST8SIA3 ICAM1 CLDN23 DCK FBXO5 GUCA1B NRIP1 ICAM2 SERPINB9 NEDD1 PSG8 ARID3B CCDC137 B3GALNT1 MRPL32 LINGO4 TRIOBP NAB2
PDP1 MFN1 PEX13 S100A8 CA2 NOTCH4 ARFRP1 CYSLTR1 HAUS6 GLRX2 TUBB2A PDE4B CRLF3 TGDS LHFPL1 PSME2 TIMP1 GPSM1 MZT2B NEDD9 OTUD4 SLC6A8 LCE1E LCE3A SSX7
TNRC18 AVP EXOC3L4 FXYD3 STK3 LRIF1 SAP130 KRTAP10-6 BPNT1 SLC2A5 DPM3 ZNF99 PHLDA2 N4BP1 SNX22 CAVIN1 LCE1C KIR3DL2 TMEM131L ITGA11 RASSF2 CSTB STAT2 UBE2Z COL20A1
DSG3 GPR12 IGDCC3 MBD2 MICALL2 BAMBI ARHGAP23 PCDHB8 PDE4D FKBP1A IL1B RAD23B L2HGDH MORC3 RNF122 EHD1 HOXB4 SOBP TMEM201 NIPA2 CIB2 MCTP2 CEACAM6 KHDRBS1 TMEM191B
ACBD5 SERPINE2 DKK1 GALNT14 RBM28 ZRSR2 GATA6 RPS6KB1 DND1 OPTN ANKRD22 CXCL11 NRP2 BICRA CXCL3 RRH GSDMC C1QTNF12 ATXN7L2 KIR2DS3 GCNT2 PPP1R3B HRK NDST2 PMEPA1
NFAT5 BDP1 HSD17B1 BIRC3 RRP15 NRG1 SCT APOBEC3H ITM2B GP6 HOXB3 ADAM22 ZBP1 MEF2D PNKD CTSO DOC2B ARSJ RHEBL1 SLC35B4 PRPS2 LAD1 UTP15 ATAD3A DEFB4A
RNF13 ACTL6B PSMB10 RBMS1 GPR37 MICB SPTB KLF14 TBXA2R PRR3 H3-5 CDC42EP1 ETV3 TRAF2 NOC3L CCL26 MPZL2 RBBP8 TAP1 IL15 TDRD7 GPR132 TMEFF2 NOTUM GNG5
LMTK1 RHBDL2 GSX1 FOSL1 CAPRIN2 FKBP3 ZNF655 CD209 TMEM158 DIMT1 H2AC8 POPDC2 IPPK ATF4 AHCYL2 CHD7 RC3H1 PTPN23 CXCR3 H2AC7 SPRR2A IFIT1 RXRA QKI RABGAP1L
PLEKHA3 ME1 ERN1 ALG11 CDK5R1 HIVEP3 KIR2DS5 ANKRD11 PPRC1 TRADD RANBP3 USP6NL LYG1 MOSMO PCGF5 FOXE1 GJB4 ZNF784 KIAA1217 DGKQ TNFRSF11A MCFD2 SRRM1 HS3ST1 ZFYVE26
PTK2B ECM1 HRH1 FABP5P3 TAGAP STOML1 PNMA8A FOXD4L3 GPR142 STMN4 IQSEC2 PRDM8 IREB2 ZDHHC21 PLAT PML ZNF600 PHLPP2 SLC36A4 KIR2DL3 GAL3ST1 LAMC2 CDKL5 PXDN ID2
MMP1 SPTY2D1 BEGAIN TUBA1C MMP12 FOXD4L6 KIR2DS2 PMM2 NES SOAT1 AKIRIN1 OR7C1 RELB RORC DEFB1 CSH1 WDR5 CRTC2 HSPB9 FAM133B GLI3 PROSER1 PCDH1 NIBAN1 DNM1L
MPZL1 SFR1 ENC1 CCDC59 KLB DR1 CXCL16 PEX14 CYP21A1P P2RY2 EPS8L1 SLC15A3 APOBEC3B CCL5 NOX1 DHX58 KLF4 TRPM6 TBC1D1 RNF213 IFNA14 DCUN1D3 SPSB1 HAMP SLFN5
TBX1 GOLT1A PRSS22 ITGB7 NAIF1 PTMA TGFB1I1 HIP1 MND1 KCNB1 PLSCR1 EGFL8 EIF1AY NFKBIE GJC2 CNTNAP5 POC1B-GALNT4 ARL14 IGFLR1 KIR2DS4 ZFAND2A ESR1 SLC16A8 FASTKD2 BBC3
RTBDN MMAA ITPK1 IFI27L1 EIF4ENIF1 SSX2 CKLF AP4S1 BRIP1 RARA CTDSPL2 SERPINB11 CRYBG2 LILRA1 OR7C2 FCER1G TM6SF1 TFAP2A SMPD3 ACTN2 AAK1 MAP3K14 ARID1B BMAL1 GPRIN1
MRPL35 SEC16B ERI1 CCL21 TMEM170A CREM ABAT CDCP1 GPR45 PPAN-P2RY11 IFNA21 LIN52 FICD RHBDD3 SLX1B ZNF880 HTR7 IFNA13 NAGS RHPN2 METTL1 SEMA7A UBE2L3 CD300A CHAF1B
SLC31A2 AKAP8 KIN TTC32 CALCOCO2 HAPLN3 ZNF462 CCL18 ARMCX1 H3-3A FERMT2 IRF7 KIF26B WDR4 EIF1AX BRWD1 EIF5 PHC3 ZC3H7B MBIP SPPL2B RPL24 TLE4 RNF126 BCOR
RET PAX9 TENT4B NOL6 RASGRP3 DOT1L ID1 PLCB2 ZNF709 SEC23A ACER1 SHC3 MAB21L3 SPART CHST15 TYW5 CIITA SNRPC S100A10 SLC35E1 LMF2 ZNF729 BCL2A1 MARK2 PRLH
SIRPB1 IL7R DEFB4B FOXD4L4 FRMD3 TNFSF9 FRMD8 LAT2 ZNF438 BAG5 PPP3CC ZDHHC14 PDE4DIP RBM43 HBQ1 STK40 MAP2K7 USP42 PSMA1 KRT80 SP100 LILRB1 DOP1A HNF4G DCAF10
SUSD1 TINAGL1 C2CD4A RIOK3 SAMD4A LILRB2 CILP2 RAX TRIB2 MZT2A DIO2 STXBP5L GOSR2 ASB1 FRS2 RAD51B SEC14L1 H2AC20 IL12A IFIT2 PIAS4 GCGR ST3GAL3 PSG7 BATF2
SIGLEC5 LIMS2 FBXL8 KLC2 GMPR DENND4B SOD2 CYB5R3 MAVS TNXB DLC1 PXK TMEM217B TIPIN TMEM239 ETHE1 S1PR2 FAM167B SBDS TMEM191C DNAH3 SETSIP WTAP UCHL3 CXCL13
CNP PPP2R5B SCAF11 MIDN DPH3P1 ZNF266 GLP2R ZFP36L1 SCLT1 MDM4 MANF CDV3 JUND RNF207 PTPN12 SLC14A2 ADAMTSL2 KRT23 COL4A2 ZC3H12A TEX19 ASTN2 HES5 FSCN1 LIPH
LRRC8A SSX3 MREG KIR3DL3 ETV6 EIF2S1 NACC1 BTN2A3P TRIM36 PPAN ICAM5 UNK POLM ZBTB20 MIER1 TRIM41 ZBTB49 YIPF5 HGSNAT DDIT3 SPOP EMILIN2 RTP4 TPM3 TNFRSF1B
NOC4L RASGEF1B SPRR2G HIRA TREX1 SCO2 BRD4 XIAP MXD1 CBLL2 FOXD4 CALHM6 E2F2 KIR2DP1 BLNK PLAGL2 ELF1 FBXW10B CD7 CLDN5 APOBEC3F NRIP2 IL1RAP YTHDC1 COX5A
SP110 TCL1A OGFR GLIS2 RASAL1 TAP2 CAV3 SON FANCA VASP FNDC3A PLXNA4 HIF3A IFI27 PITX1 LARP7 FGFR1 ACSL5 TRIM7 SLC28A1

Gene set: PMC7386311-mmc3.xlsx-VENN UP-1826 Common Elements In H1N1 And icMERS
Study: PMC7386311
